protein desuccinylation
Gallus gallus, Gene Ontology annotations

The removal of a succinyl group (CO-CH2-CH2-CO) from a residue in a peptide or protein.

Identifier: GO:0036048
Parent terms: is a protein deacylation
Child terms with annotated genes: peptidyl-lysine desuccinylation (1)
Aspect: biological process
Evidence codes: ISS sequence or structural similarity

Genes annotated directly (1):
- SIRT5 (sirtuin 5): involved in, ISS
